GO term: positive regulation of programmed cell death
Species: Escherichia coli K-12
Database: Gene Ontology annotations
Description: Any process that activates or increases the frequency, rate or extent of programmed cell death, cell death resulting from activation of endogenous cellular processes.
Identifier: GO:0043068
Synonyms: up regulation of programmed cell death; up-regulation of programmed cell death; upregulation of programmed cell death
Parent terms: is a regulation of programmed cell death; is a positive regulation of cellular process
Regulates: positively regulates programmed cell death
Aspect: biological process
Evidence codes: IMP mutant phenotype

Genes annotated directly (2):
- clpP (ATP-dependent Clp protease proteolytic subunit): involved in, IMP PMID:11222603
- mazF (endoribonuclease toxin MazF): involved in, IMP PMID:11222603
